GO term: protein K6-linked deubiquitination
Species: Xenopus tropicalis
Database: Gene Ontology annotations
Description: A protein deubiquitination process in which a K6-linked ubiquitin chain, i.e. a polymer of ubiquitin formed by linkages between lysine residues at position 6 of the ubiquitin monomers, is removed from a protein.
Identifier: GO:0044313
Parent terms: is a protein deubiquitination
Aspect: biological process
Evidence codes: ISS sequence or structural similarity

Genes annotated directly (1):
- usp30 (ubiquitin specific peptidase 30): acts upstream of or within, ISS
